Transcription factor: CENPA (centromere protein A)
Species: Homo sapiens
Database: ChEA3, GTEx co-expression library
Content: the 300 genes whose expression follows the factor's most closely across GTEx samples

Co-expressed genes (299):
SPC25, UBE2C, NEIL3, SGO1, CDK1, SKA1, DLGAP5, KIF14, KIF4A, CCNA2, KIF11, MAD2L1, KIF18B, NUSAP1, NCAPG, KIFC1, PCLAF, ERCC6L, EXO1, CENPK, MELK, CENPE, HJURP, ASPM, CKAP2L,
PRR11, MKI67, CCNB1, NDC80, GTSE1, SPC24, SKA3, SHCBP1, CEP55, RAD51AP1, CENPI, HMMR, ARHGAP11A, TPX2, ESCO2, CENPF, RRM2, WDHD1, POLE2, TYMS, KIF20B, GINS4, FBXO5, PIMREG, RUMY2,
BIRC5, RUMY4, CENPM, BORA, NCAPD2, MND1, STIL, NCAPG2, CHEK1, POLQ, AURKB, XRCC2, CDT1, CIP2A, KIF23, MCM10, PCNA, SMC2, FANCB, KIF20A, TK1, ZNF695, PIF1, DEPDC1B, PRC1,
MTFR2, DEPDC1, ZWINT, ZNF724, CDC6, CDCA8, GINS2, WDR76, E2F7, CCNF, RNASEH2A, NDC1, MCM2, ECT2, FAM111B, EME1, CKAP2, ORC1, RFC3, HELLS, PLK1, CLSPN, RUMY1, FOXM1, PAICS,
DTL, CDC20, MASTL, TCF19, UBE2T, RACGAP1, ORC6, FEN1, TOP2A, PRIM1, LINC01572, TEDC2, NCAPH, AURKA, RPL22L1, KIF18A, DTYMK, ATAD5, CENPH, LMNB2, BUB1, MCM6, MCM4, SMC4, TFDP1,
RAD54B, TMPO, BRCA2, BUB1B, BUB3, H2AZ1, ALG10, RMI2, C5orf34, RFC4, NUP37, RFC5, BRIP1, RAD51, CKS1B, MYBL2, PLK4, TUBB, MCM5, CENPW, HASPIN, DARS2, RRM1, CENPL, SNRPD1,
RPA3, SNORD17, POP1, ZNF367, NRAS, TICRR, C4orf46, MCM3, SCARNA22, LMNB1, CKS2, MMS22L, LINC01775, IQGAP3, ZNF492, RAD18, DDIAS, BRCA1, TIMELESS, HMGA1, RAN, PPIH, CDCA5, FANCI, ARHGAP11B,
TTF2, TOPBP1, CSTF3-DT, SPDL1, DSCC1, VRK1, TTK, SLX4IP, RAD54L, PGAM1, MIS18BP1, ENO1, NUF2, SNHG3, GINS1, HMGB2, NPM1, HAUS1, SNRPF, PPAT, RHNO1, MIS18A, TRAIP, TIPIN, KIF15,
H2AX, EML2-AS1, LPXN, SAAL1, ASF1B, DEPDC1-AS1, CDCA7, CCNB2, SNRPE, LDHA, IGF2BP3, SASS6, INCENP, NUP205, ITGA4, BOLA2, UBL7-DT, RANBP1, PI4K2B, FIRRM, CCT8, NPM3, CCDC18, FIGNL1, BCL2L12,
CDCA4, CHAF1A, DIAPH3, KNTC1, EZH2, EED, TROAP, DHFR, PARPBP, TONSL, POLD1, APOBEC3B, RBL1, ALG10B, CBX3, ANAPC1, POLA2, MGAT2, NIPA2, SNORA62, IRF4, ZNF726, STAT1, PGK1, BFSP2,
ALYREF, PRKDC, GTF2H3, CDC23, ATAD2, RUVBL1, CD70, ZNF215, GSTCD, POLH, DNA2, OIP5, AHRR, SNORA73B, HAUS8, MAGOHB, CDC45, C1QBP, FANCD2, GNAS-AS1, EXOSC9, PTTG1, PMAIP1, PA2G4, TMX1,
FDXACB1, BAX, SLC16A1-AS1, ACTR2, E2F1, SLAMF7, PGBD4, CEP128, BTLA, TNFRSF17, TNFRSF13B, CLECL1, TRIM59, POC1A, ACTR3, RPS17, ZFP69B, HPDL, POU2AF1, GAPDH, ZGRF1, OAS2, CENPQ, ASCC3
